GO term: late endosome to lysosome transport
Species: Mus musculus
Database: Gene Ontology annotations
Description: The directed movement of substances from late endosome to lysosome.
Identifier: GO:1902774
Parent terms: is a lysosomal transport
Child terms with annotated genes: late endosome to lysosome transport via multivesicular body sorting pathway (2)
Aspect: biological process
Evidence codes: IBA biological aspect of ancestor; IDA direct assay; IEA electronic annotation; IMP mutant phenotype; ISO sequence orthology; ISS sequence or structural similarity

Genes annotated directly (7):
- Arl8a (ADP-ribosylation factor-like 8A): involved in, IBA
- Arl8b (ADP-ribosylation factor-like 8B): involved in, IDA PMID:25637027; IBA; IEA; ISO
- C9orf72 (C9orf72, member of C9orf72-SMCR8 complex): involved in, IMP PMID:26989253
- Chmp3 (charged multivesicular body protein 3): involved in, IEA
- Plekhm1 (pleckstrin homology and RUN domain containing M1): involved in, ISS; IEA; ISO
- Plekhm2 (pleckstrin homology and RUN domain containing M2): involved in, ISS
- Snapin (SNAP-associated protein): acts upstream of or within, IMP (occurs in neuron) PMID:20920792 | involved in, IBA

Genes annotated directly: involved in, IEA; ISO (10):
Chmp4c Vps39 Vps41 Chmp5 Chmp6 Chmp7 Chmp2b Chmp2a Chmp1b Chmp1a

Further genes annotated to more specific terms (2):
Vps4a, Vps4b
